# G3BP1

Organism: Homo sapiens
Source: miEAA, NPInter mature

microRNAs (143):
- hsa-miR-1236-3p
- hsa-miR-124-3p
- hsa-miR-1248
- hsa-miR-1264
- hsa-miR-1272
- hsa-miR-1277-3p
- hsa-miR-129-2-3p
- hsa-miR-1290
- hsa-miR-135a-5p
- hsa-miR-135b-3p
- hsa-miR-141-3p
- hsa-miR-145-3p
- hsa-miR-146a-3p
- hsa-miR-146b-3p
- hsa-miR-15a-3p
- hsa-miR-16-1-3p
- hsa-miR-16-2-3p
- hsa-miR-186-3p
- hsa-miR-188-3p
- hsa-miR-192-3p
- hsa-miR-193b-3p
- hsa-miR-195-3p
- hsa-miR-196a-3p
- hsa-miR-196b-3p
- hsa-miR-198
- hsa-miR-19a-3p
- hsa-miR-19b-1-5p
- hsa-miR-19b-2-5p
- hsa-miR-2054
- hsa-miR-2110
- hsa-miR-2115-3p
- hsa-miR-217-5p
- hsa-miR-22-3p
- hsa-miR-223-3p
- hsa-miR-2276-3p
- hsa-miR-2355-5p
- hsa-miR-28-3p
- hsa-miR-29a-3p
- hsa-miR-29b-1-5p
- hsa-miR-300
- hsa-miR-302a-3p
- hsa-miR-302f
- hsa-miR-30a-3p
- hsa-miR-30b-3p
- hsa-miR-30c-1-3p
- hsa-miR-30d-3p
- hsa-miR-30e-3p
- hsa-miR-3119
- hsa-miR-3121-3p
- hsa-miR-3122
- hsa-miR-3126-3p
- hsa-miR-3140-3p
- hsa-miR-3143
- hsa-miR-3145-3p
- hsa-miR-3150a-3p
- hsa-miR-3154
- hsa-miR-3180-3p
- hsa-miR-3187-3p
- hsa-miR-3202
- hsa-miR-320b
- hsa-miR-326
- hsa-miR-329-3p
- hsa-miR-330-3p
- hsa-miR-362-3p
- hsa-miR-374b-3p
- hsa-miR-376a-5p
- hsa-miR-381-3p
- hsa-miR-4256
- hsa-miR-4271
- hsa-miR-4274
- hsa-miR-4282
- hsa-miR-4286
- hsa-miR-4297
- hsa-miR-4311
- hsa-miR-4317
- hsa-miR-4320
- hsa-miR-4328
- hsa-miR-486-3p
- hsa-miR-494-3p
- hsa-miR-495-3p
- hsa-miR-506-3p
- hsa-miR-513a-3p
- hsa-miR-518a-3p
- hsa-miR-518d-3p
- hsa-miR-518e-3p
- hsa-miR-518f-3p
- hsa-miR-519a-3p
- hsa-miR-519b-3p
- hsa-miR-519c-3p
- hsa-miR-520a-3p
- hsa-miR-520c-3p
- hsa-miR-520d-3p
- hsa-miR-520g-3p
- hsa-miR-520h
- hsa-miR-522-3p
- hsa-miR-523-3p
- hsa-miR-524-3p
- hsa-miR-525-3p
- hsa-miR-526a-5p
- hsa-miR-527
- hsa-miR-539-5p
- hsa-miR-543
- hsa-miR-545-3p
- hsa-miR-548a-5p
- hsa-miR-548b-3p
- hsa-miR-548c-3p
- hsa-miR-548d-3p
- hsa-miR-548h-5p
- hsa-miR-548i
- hsa-miR-548j-5p
- hsa-miR-548l
- hsa-miR-548n
- hsa-miR-548s
- hsa-miR-548u
- hsa-miR-548w
- hsa-miR-551b-3p
- hsa-miR-559
- hsa-miR-5688
- hsa-miR-573
- hsa-miR-577
- hsa-miR-580-3p
- hsa-miR-583
- hsa-miR-588
- hsa-miR-589-3p
- hsa-miR-590-3p
- hsa-miR-600
- hsa-miR-605-5p
- hsa-miR-607
- hsa-miR-622
- hsa-miR-629-3p
- hsa-miR-641
- hsa-miR-647
- hsa-miR-656-3p
- hsa-miR-664a-3p
- hsa-miR-6807-3p
- hsa-miR-7-1-3p
- hsa-miR-7-2-3p
- hsa-miR-744-3p
- hsa-miR-802
- hsa-miR-921
- hsa-miR-924
- hsa-miR-936
- hsa-miR-941
